Compounds and their targets, Probes & Drugs
Organism: Homo sapiens
Each line gives the genes, then the name.

OPRM1 (agonist; biochemical pActivity 10.3) -> Isotonitazene
OPRM1 (agonist; biochemical pActivity 4.64) -> MT-45
OPRM1 (agonist; biochemical pActivity 5.42; cellular pActivity 5.42); OPRK1 (agonist; biochemical pActivity 5.13; cellular pActivity 5.13); OPRD1 (agonist; biochemical pActivity 8.01; cellular pActivity 9.06) -> AR-M1000390
OPRM1 (agonist; biochemical pActivity 6.21) -> PD080424
OPRM1 (agonist; biochemical pActivity 6.7) -> PD080463
OPRM1 (agonist; biochemical pActivity 6.77) -> PD085483
OPRM1 (agonist; biochemical pActivity 7.1); OPRK1 (agonist; biochemical pActivity 6.17); OPRL1 (agonist; biochemical pActivity 7.64) -> SR16835
OPRM1 (agonist; biochemical pActivity 7.79); OPRD1 (antagonist; biochemical pActivity 9.82) -> UFP-505
OPRM1 (agonist; biochemical pActivity 7.91; drug target); KCNA3 (cellular pActivity 5.3); OPRD1 (agonist) -> DIPHENOXYLATE
OPRM1 (agonist; biochemical pActivity 8.2); OPRD1 (biochemical pActivity 6.26) -> PL017
OPRM1 (agonist; biochemical pActivity 8.5; cellular pActivity 7.53) -> brorphine
OPRM1 (agonist; biochemical pActivity 8.72) -> DC-1-76.1
OPRM1 (agonist; biochemical pActivity 8.74) -> DC-1-90.2
OPRM1 (agonist; biochemical pActivity 8.77; cellular pActivity 9.0; drug target); OPRK1 (agonist; biochemical pActivity 6.53); OPRD1 (antagonist; biochemical pActivity 8.89) -> ELUXADOLINE
OPRM1 (agonist; biochemical pActivity 9.22; cellular pActivity 8.64) -> EG-1-230
OPRM1 (agonist; biochemical pActivity 9.25) -> DC 128.1
OPRM1 (agonist; biochemical pActivity 9.3) -> DC-1-76.2
OPRM1 (agonist; biochemical pActivity 9.5); OPRD1 (agonist; biochemical pActivity 8.8); OPRK1 (agonist; biochemical pActivity 9.7) -> ETORPHINE
OPRM1 (agonist; biochemical pActivity 9.86) -> LOFENTANIL
OPRM1 (agonist; drug target) -> ANILERIDINE
OPRM1 (agonist; drug target) -> AXOMADOL
OPRM1 (agonist; drug target) -> FRAKEFAMIDE
OPRM1 (agonist; drug target) -> oxycodegol
OPRM1 (agonist; drug target); OPRK1 (agonist); OPRD1 (agonist) -> diamorphine
OPRM1 (agonist; drug target); SLC6A2 (inhibitor; drug target) -> FAXELADOL
OPRM1 (allosteric modulator; biochemical pActivity 5.41) -> BMS-986122
OPRM1 (allosteric modulator; biochemical pActivity 5.85) -> BMS-986121
OPRM1 (allosteric modulator; biochemical pActivity 7.2; cellular pActivity 5.58); OPRD1 (allosteric modulator; cellular pActivity 8.23) -> BMS-986187
OPRM1 (antagonist); MC4R (agonist); OPRK1 (antagonist) -> METHYLNALTREXONE
OPRM1 (antagonist); OPRK1 (antagonist); OPRD1 (antagonist) -> PHOLCODINE
OPRM1 (antagonist; biochemical pActivity 10.3) -> naloxonazine
OPRM1 (antagonist; biochemical pActivity 5.23); OPRK1 (antagonist; biochemical pActivity 7.3); OPRD1 (antagonist; biochemical pActivity 5.0) -> ZYKLOPHIN
OPRM1 (antagonist; biochemical pActivity 8.95; cellular pActivity 8.5; drug target); OPRD1 (antagonist; biochemical pActivity 9.04; cellular pActivity 9.04); OPRK1 (antagonist) -> NALDEMEDINE
OPRM1 (antagonist; biochemical pActivity 9.1; cellular pActivity 9.57); OPRD1 (biochemical pActivity 8.89); OPRK1 (biochemical pActivity 8.89) -> DIPRENORPHINE
OPRM1 (antagonist; biochemical pActivity 9.44); OPRD1 (antagonist; biochemical pActivity 6.8); OPRK1 (antagonist; biochemical pActivity 8.32) -> NFP
OPRM1 (antagonist; cellular pActivity 6.4; drug target); OPRD1 (cellular pActivity 6.2) -> naloxegol
OPRM1 (antagonist; drug target) -> BEVENOPRAN
OPRM1 (antagonist; drug target) -> METHYLSAMIDORPHAN
OPRM1 (biochemical pActivity 10.04); OPRD1 (biochemical pActivity 8.4); OPRK1 (biochemical pActivity 7.03) -> Dmt-Pro-Dmp-Phe-NH2
OPRM1 (biochemical pActivity 10.12) -> PD090521
